Set: H3K4me1_G1E_mm9_2 (part 2 of 3)
Species: Mus musculus (genes given as human orthologs)
Database: Harmonizome dataset ENCODE Histone Modification Site Profiles
Set type: histone modification site profile
Association: gene-histone modification site profile associations by modification of histone near gene in cell line
Measurement: histone DNA-binding by ChIP-seq

Genes, continued:
TSPAN10, DCAF12, DNAJC10, IAH1, ISOC2, NIPSNAP2, FANCL, C15orf40, KNSTRN, ZSWIM1, RPL10, FAM171A2, SMARCD3, ERICH1, SLC6A8, ZFP1, DENND1B, CREG1, SEC23A, PPP1R3F, NES, GPKOW, WIF1, DNMT3B, RPL38,
SLC7A7, TMEM59L, CTPS1, CDCA7L, RSAD1, TPRA1, CEP57, IL1B, ATG7, AKAP10, TAF9, SOD2, STOML2, MARCKSL1, HDIP1, MIR93, APOC2, UBE2F, ERC1, TBC1D5, SHF, C16orf90, POLRMT, WDR37, PLXNA1,
SLC28A1, FBXO25, ADAM17, UGT1A6, KATNBL1, DENR, CNPY2, APAF1, LCN2, SUV39H1, RETREG3, ARV1, CH25H, MIR149, ANGPT1, CC2D1B, EPHB6, SELENOT, FAM187A, BAAT, TSTD3P, CDKN2AIP, RIT1, CFAP96, OXNAD1,
PSMB9, DLG1, RELB, OTULIN, AP5B1, SLC25A4, H2AC21, MST1, KDELR1, PI4K2B, AMHR2, SUMF2, PIGW, SLC38A2, UGP2, MLYCD, TMBIM4, NANP, PTGER4, DMAP1, GDI1, MVK, SCAMP5, MEAK7, COPS6,
ANKRD39, RER1, CCDC39, RUFY4, HYPK, ZNF526, OFD1, NLRC3, UTP18, CLSTN3, ZNF24, RPA2, AASDH, SLIT2, ZBED5, GEMIN8, KCTD7, OST4, SMYD1, GRK5, TTC7A, PDIA3, MYO19, DNALI1, CD82,
HSD17B6, IFT27, POMT2, SYNJ2BP, ZFP14, RHBDD1, CCNE1, DCTN6, VPS13B, ADI1, ETFA, SPECC1, ABCC10, ZXDA, CKAP2, PSTK, PEA15, FGD6, FHIP1B, GDF6, SSH2, MMS19, LIMK2, MIR15B, RAP2B,
ADHFE1, PNP, PAFAH2, UQCRB, GDAP2, PSPC1, SPATA2L, TPGS2, ZNF541, ACVR2B, HOTAIR, BCAS3, VPS53, BSDC1, SRPK1, YES1, EEF1E1, ZNF471, FAN1, ZNF445, RPL17, PSMA3, ARID3C, ARRDC2, ZNF821,
FCGR2A, AKIRIN2, MEPCE, ZFR2, INTS4, SF3A3, SPEF1, CDKN3, TM6SF2, B3GNT3, ANXA3, DKKL1, TFAP4, UBL4A, CCDC9B, DDI2, R3HCC1L, MMGT1, CSAD, DENND2C, UBE2J2, SAMD9L, ELF4, STX16, FHDC1,
SNORD33, DVL1, FBXW2, HYOU1, PTGES, SNX12, GSTA3, PI16, DGKA, PYURF, RNF44, RNF103, IGIP, MYO1F, RNF126, IL36R, RIPK1, MFSD6, TOM1, THAP6, CIB3, PSMB4, PPBP, TMEM62, RHOF,
PADI2, CREBL2, ZFAND3, UBTD1, NUP205, PPP1R3E, CEBPZ, HCN3, YTHDF3, CHST14, FAM219A, RSBN1, SSH3, PHLDB3, HAT1, NAP1L1, CD19, MAN2B2, RBM42, LAX1, TUFM, ETFB, DDX18, PARP1, RREB1,
WSB2, CRBN, CYP20A1, PITHD1, H1-6, ALOXE3, OPA1, HAL, CPSF4, ABCC5, NAGK, ANO10, SPACA4, CRB2, LENG1, CSTF2T, HBB, TMC6, CCNY, ZNF551, KDM4D, CD70, ZNF830, FANCA, GTPBP3,
CASP9, ISCA2, CATSPERD, RUBCN, ZWINT, GNG3, DCAF5, POLD4, VPREB1, SLX4IP, LARS1, GPR107, SMYD5, CALCOCO1, ORC1, GPRASP3, BLMH, LYPLA1, TSLIG3A, ZNF799, SARM1, PRPH, ARF4, ARHGAP11A, DACT3,
SELENOS, RPL3L, DOK4, BDH2, SNAPC2, DAG1, NASP, OSBPL11, RBL1, PRPF38A, PTRHD1, ORMDL2, DCAF1, SCRN2, ARMCX5, RPS6KA1, DPH5, PRG3, ZKSCAN1, MTMR2, SNTA1, RMI2, ZNF780B, SLC13A2, HSD17B14,
PPIB, LRRC42, SIPA1, ZNF616, SLC1A5, CNOT11, PKD1, SCLT1, MCM2, SCAF8, TCEA3, DNAJC15, NDUFS6, CACNB1, SEC61A1, CD164, CD14, DNMT1, N4BP3, MYBL1, ZDHHC24, FAH, WDR62, RRH, HAUS7,
RBM7, PTP4A1, SHD, CMTR2, GSPT1, PRIM1, TTF1, TXNL1, SACM1L, RPS6KC1, SUGP2, HEXB, SGSM2, KIF24, CARMIL3, MVD, LRRCC1, ACTN4, SEPTIN4, ORAI3, SNX4, BEX3, SMPDL3B, GCA, C6orf141,
UBE2I, SLC25A12, PSMB7, NF2, RBSN, COG6, MFAP5, SHPRH, SOX12, PCYT1B, BRIP1, HLA-A, CD320, SOX21, RBM17, NDUFAB1, NFE2L1, MKLN1, MPZL1, AP3M2, FBXO30, MLKL, GNL3L, GUF1, RPL8,
FAM174A, TAF4B, MYBPC3, GPATCH1, SCAP, TIMM21, TRABD, AKR1B1, CDC42SE2, MARCHF8, RIC1, UNC45A, COPS9, EIF3G, CD63, LYRM7, ZSCAN20, PAIP2B, SOCS6, TMEM253, DHX57, LRRC34, PLPP1, AAAS, CLCN2,
ANKRD50, DPP3, EDEM2, SELENOH, LRP11, SBK1, EML4, DET1, MAPRE2, HAX1, PUM3, CAMKK1, CAMKMT, PIGG, RALBP1, MMUT, FMO5, KRI1, NUSAP1, PIANP, SNORA41, PAM16, ISLR2, TMEM41A, MLST8,
SEPTIN14, GPX3, EDA2R, GRAMD2A, ZNF688, ZNF91, LOC100129361, PRICKLE3, ALPI, NSUN2, CDIN1, TAF7, LMBRD2, ACTN1, SNORA21, CLEC10A, SMARCAL1, RHEB, NAXD, FDX2, SUZ12, PANK4, TPRN, SMIM24, PTPN9,
SLC8B1, NXF1, VPS37D, DGAT2, MEI4, MCEE, UBLCP1, SRBD1, JOSD2, ASH2L, DYNC1LI2, PIGU, SLC25A51, CUL7, ENTPD5, SPAG7, NXT1, PSEN2, PSME3, TRAF5, PER3, ATP5MG, AP1AR, CLN3, KPNA3,
DRC9, IFITM1, EXTL1, SCO2, ACAT2, TM2D3, TOP1, KLHL28, WDR45, DPCD, MRPS9, PRP4K, SPAST, ETV4, CCR3, C1S, BCL2L15, CFAP70, CLDN4, CADM4, SENP2, CCNI, RHOB, DDX56, SHROOM1,
PANK3, CHML, SPRY4, MAN1B1, RNF151, GPC4, TMEM231, TAF11, ADAT1, NOS1AP, WDR12, RNF5, IFT56, GFI1, XPR1, ERVFRD-1, ZC2HC1C, SMYD4, HMGN5, PGM3, CYRIB, STIP1, IGFBP4, DLD, PROCR,
RAD17, PRR7, BLZF1, IMMP1L, MIR188, SETX, ATP23, ADAMTS5, LRSAM1, SNORD73B, RAB3D, KLHDC9, CHPF, SFT2D2, PDE12, ARX, SAP18, ULK2, CCNA2, SLC25A43, ARHGEF11, TBC1D19, SLC30A6, MAOA, TCAP,
UNC13A, SIL1, CAPN10, DMAC2, GRIFIN, UBE2A, DENND4C, SVIP, PPP1R37, RAB15, GPSM2, ATMIN, SLC20A2, USP38, ASPG, TUBA8, GOT1L1, CPT1A, CEP78, CHAF1B, SLC38A9, SPC24, PEX1, GLB1, SEMA5B,
DEPTOR, MATCAP2, FBXO44, PGAM2, RAB44, TMEM161A, CLCN4, LCA5L, ANKS4B, SORT1, TXLNB, WDR41, PPM1K, EFNA2, ZC3H13, EFNA3, WBP11, CHADL, SUMO2, LIMS1, ABHD12B, UBE2T, EFNA1, RAB11FIP5, ELMO2,
TOP2B, TP53BP1, SDHC, SMARCC1, PYGB, ACOT7, EXOC6B, LZTS3, CENPQ, VDR, HSPBP1, FABP12, MSANTD1, RAF1, CDYL, C9orf78, TOP2A, STRIP1, RB1, SDR39U1, GPR4, SLC27A3, NEK2, SNHG12, HYCC2,
TAGLN2, ACTL9, RPE, TM7SF2, GUK1, ZW10, DMTF1, CTSK, ZHX3, GLUL, SH2D5, M6PR, HCST, LIN7C, E2F4, APH1A, ARMC1, PPTC7, CCDC18, RPL39, C11orf58, BOD1L1, NPRL2, ATF4, ELOF1,
YKT6, PINX1, RPS6KB1, NABP1, MZB1, NFKBIZ, RC3H1, ENTPD4, CD151, GLIS2, H2BC4, CLEC18A, S1PR2, D2HGDH, ZNF250, ZEB2, YBX1, BTRC, VPS26C, PLPBP, TSC22D3, H2AC6, NBAS, RPL23, GRB7,
ULK3, GXYLT1, PHAX, NRL, RIOX2, STIL, TRAM2, PTGER1, AGA, CBS, KIFAP3, DOK3, CHST12, ITPR1, ARPC2, LRRFIP2, LRRC39, ZNF184, TRAPPC2, ST6GALNAC1, ZMAT3, BUD13, USP16, TAB1, LAIR1,
IFT25, CEP128, ASCC1, XRCC1, MYCBP, NDUFB8, NKTR, LTK, PFKL, BIRC3, LPAR6, FBXO48, RAB1A, IL40, TBC1D23, HELT, RP9, YIPF5, ZNF428, PNCK, FAM193B, PTCD1, BRF2, UNKL, C2orf81,
SASS6, RUNDC3A, CBLB, MALT1, SRRM1, PPHLN1, DRG1, TECR, TCF19, CLDN12, CLCA2, FBXO3, PTGR3, COPS4, TAGLN, UTRN, ADD3, VDAC1, ITGB2, SRA1, CDK5RAP2, USP53, CTSL, CD79B, RBM28,
SIDT1, HMX2, MTRES1, CFAP53, CCDC137, EFL1, COX7A2, ETV2, SMU1, BCDIN3D, MTRF1L, LMBR1L, NFKB2, MROH1, ICAM5, TIAM1, SYNE4, C12orf60, RTEL1, SLC29A3, ARSA, SNX30, MAP3K4, MRPL19, ARMH3,
FLNB, WDR3, DSTYK, FOXJ1, LZIC, TFCP2, GPR55, ZNF420, RFWD3, NME4, SLC5A11, TMEM209, SEPTIN1, CDK5, RPS6KB2, TMEM168, C11orf86, GPR21, ZNF7, PDK1, SNAPC4, THAP1, APOA2, IGBP1, SUMF1,
VOPP1, CTSA, H3C3, ANAPC4, EIF1AX, MTUS1, LLGL1, CDAN1, RSL24D1, SNX1, TUFT1, CLOCK, LRRC47, ARMC9, FKBP5, HELZ, HADHB, ACAP3, MYD88, LAP3, TUBGCP3, RGS11, HP1BP3, BCL9L, COQ10B,
QARS, CHTF18, CRLS1, KCTD6, INPPL1, ARHGEF17, GPX4, MIR181C, DLST, USP46, COG7, LTB4R2, RRAGC, GSTM4, BLCAP, CCDC85B, FGF22, USP24, KDM6A, TBCA, RRM1, CDC27, MXI1, ERGIC2, RPLP0,
B4GALT7, ZCRB1, TSPAN18, SLC2A4, ADAM8, USP27X, BAX, TMEM94, MTFMT, MIR762, STIMATE, TNP2, HOGA1, TSEN15, BTBD7, ARL6, DYNLRB1, NDFIP1, CNIH2, AGER, NXPH3, H4C6, MIR130A, KIF3A, PPM1G,
TBC1D13, ZNF394, MAP3K3, ZNF629, TMEM221, KTI12, NUBP1, SNORA68, ASPHD1, H2BC6, AKAP9, RFFL, ZNF790, WNT8A, PNO1, RAPH1, ENDOV, MGAT4B, TTC12, DNAL1, FBXO9, ANKRD12, CDKL3, FBXO34, RPS10,
CCR1, DISP2, CD72, MIA2, CD46, YIPF6, TRAPPC13, CDC14A, ABHD8, ABRACL, SLC25A17, SPTA1, SSMEM1, DOP1B, PKNOX1, USP50, TECPR1, UCHL3, PPP6C, OLFML3, DPP8, COQ2, NUP210, C1RL, PPIL4,
SRF, TIPE2, TUBB6, EFCAB11, NFIX, SMS, FAM53C, RAP1GDS1, TBC1D20, RNF34, PDSS2, CLTB, ZDHHC18, BAIAP3, POLB, COX15, REST, ATL1, GABARAP, IQCH, MTO1, CISD3, BABAM2, UBE4A, SLC18A1,
FBXO2, H2AZ2, GDF5, PDGFRL, METTL22, TSPAN33, DDX17, FAM114A2, RBM10, BTBD18, SFXN2, EMD, RNF222, UBE2M, ATRAID, PLPP7, POLQ, TP53RK, INIP, FBXO47, ACSL4, SARAF, STAG2, VTN, TAF15,
SKIL, CCDC34, CYLD, FBXL17, PRM3, IMPA2, KIF16B, PCBP1, FAM76A, TMEM185B, RALGDS, OR2V1, MFSD1, EEF2KMT, DTX2, RLBP1, STARD5, PPP1R14A, UPF3A, GOPC, PINLYP, ZRSR2P1, NDUFB6, NHERF4, SNX22,
CCP110, GFRA4, SERPINB6, DNAJC9, ZNF318, OLFML2A, TESK2, DHTKD1, TAF5L, POGLUT2, FICD, ATP6V1H, PLEKHM2, MIR145, IGFALS, YPEL4, LHX3, WRAP73, SLC25A22, ATAD1, VPS45, KDM7A, KIF1A, NFIC, VAV2,
SLC35A1, FBXO42, SEC13, STUB1, ADORA1, TEX264, FAM3A, ARMC10, WDR31, WDR59, MAP3K1, IMPA1, ANKRD36, SKA1, MXRA8, SPRY1, CEP97, CATSPERZ, RWDD4, STRADA, VGF, ANGEL2, ATOH8, GPAT4, IPO9,
PPP2CA, TRIM13, RPS13, RADX, PPIE, TOM1L2, MAPK1IP1L, SPG7, DNAJB13, EHBP1, RRBP1, ENO2, H2AC25, PCGF6, PLCD4, ADAM15, RAD23B, MED11, NOL7, DTNBP1, ZMIZ2, DCTN1, OAZ2, NCKAP1L, BBS7,
ALPK1, MTPAP, HOXB13, WDR4, GZMB, NDUFB5, YPEL5, POU5F2, TMCC3, STN1, FSD2, ATG9B, ZNRF2, MCM3, CCDC83, FAM216A, DRC10, TTC28, RPS7, LSM5, PNPLA2, ACBD5, C4A, GPATCH8, C11orf16,
TXNDC12, TRIM10, ARL2BP, TMEM229B, XK, TRMT5, MR1, MRGPRG, SNORA31, RTF1, SPDYA, RNFT2, H2AC13, EIF1B, MARCHF4, SFSWAP, MRPL11, TSR2, RELL1, SCGB1A1, GBP3, U2AF1L4, PREX1, NRDE2, CPQ,
CACYBP, ERI2, MTFR1L, TANGO6, NCOA2, HARS1, IFT46, PSIP1, TRUB2, KCTD20, LGALS4, HACD3, PRPF8, CFAP91, CCDC15, SDCBP, DCTN3, SNORA2B, TDRD3, ZNF280C, RPS16, FAM204A, IL12RB2, FAM168B, CHAMP1,
FRMD8, PIK3C2B, CFAP119, RAC1, TMEM201, MKRN2OS, ANGPT2, PGRMC2, MIR34B, RPL22L1, NAA35, ANKRD45, PRSS42P, TCEANC, FGD2, TRIM45, SORD, GNG10, LYPD1, PEX19, SLC9A1, NSRP1, DCPS, GEMIN2, LRRC75A,
JUN, RTF2, HINFP, HEATR5A, C16orf86, ARHGDIB, E2F7, PDS5B, SPSB1, FYCO1, BLOC1S6, RAB31, CTDSPL2, MIP, TPCN1, MACROD1, SEC16B, UBE3D, UTP25, RAD50, MPIG6B, ZC3HAV1L, PPP1R13L, ZYG11B, ZNF414,
PARP2, GNG13, OLFM1, ANKRD55, FAAP100, MAP3K20, MTCL3, HOXC8, LARS2, GKAP1, CDK7, CIMIP7, ENGASE, DMPK, SPATA31F1, COXFA4L2, TRAF4, CTSZ, TRAP1, ZCCHC10, DGCR2, TSLIG2, TMEM14A, PEX6, MRPL45,
SLC43A1, TUBB2A, ZER1, MMP19, TNFRSF10B, MOB1B, RMDN2, SLFN12, NCKAP5L, CPPED1, DPP9, VMP1, CDC42EP4, GTF3C3, HARS2, CD274, ARL5C, RPS27A, ERCC5, CIMIP6, DBN1, C8G, MVB12A, CREBZF, COQ7,
DHRS7B, CPT1B, IL17RA, SLC7A6, MIR34C, GSK3B, GABARAPL1, THYN1, ZPBP2, USO1, FCN1, TFPI, TOMM20L, TTC14, C2orf76, TPPP, TANK, CCL27, KCTD3, PRKD2, HSD17B8, MTMR1, PIAS3, PRSS56, CALCRL,
PLEKHH1, PGAP3, ADNP2, DRAXIN, B9D2, EPS15L1, CILP, HDAC3, PCSK7, RNF19B, TTYH2, SCRT1, IDE, JMJD4, CRTC1, IL7, PDXK, KIF1C, RFC3, RPL29, ZNF446, TMX1, BID, PCIF1, DNAJC4,
FBXL22, STAM2, TMEM260, ZMYND12, C17orf78, TGFB3, TGS1, MORF4L2, WAC, ZUP1, HMGXB4, KCNS3, FNTA, CHFR, SETD4, POLR2H, FAM89A, LIMD2, IL15RA, YWHAZ, ETFDH, NLN, TMEM268, NCOA5, OXSR1,
HOMER3, SMG6, SLC68A1, PIGA, ISY1, TGFBRAP1, STYXL2, FOXJ3, ETV6, PPP1R16A, KDM1B, TERC, CLIP2, JKAMP, CDC37L1, RPL37A, ZNF653, ARMC5, LRP6, GOLIM4, CACUL1, NCOA1, DENND1A, NIPSNAP1, ARRDC5,
PDHB, MYO18A, WDR73, MFSD8, CHRAC1, POLR2M, QKI, NMRAL1, SORBS1, TMEM185A, ITPRID2, PPRC1, RRN3, TAC4, KAT14, GSTK1, EXOC2, CD74, ELK1, SLC4A11, PEG3, SCP2, AAGAB, CD79A, STX11,
RPL41, HSPA4, CD2, TTK, DUSP4, CA7, C9orf40, MTPN, CST6, FIGLA, SPATA7, MIR148A, PMPCB, NR1H3, PCGF1, AKR1E2, CEACAM3, GPR3, BLTP3A, DRC8, MS4A6A, CERCAM, GCSH, ALDH2, MMRN2,
GRINA, RPP40, PDCD6IP, TRA2B, HCN2, ARCN1, TARDBP, BEX4, GEMIN5, CDADC1, LEPROTL1, TALDO1, NOP56, CYP4F3, LOC101928761, NAA38, PARD6B, ACKR1, C17orf107, CYB5D2, ZZEF1, METRNL, EFNA4, SNORD99, CMTM1,
DCUN1D4, MBIP, ARL1, IDI2, RBM45, CNOT10, HNRNPUL1, ZMYM1, HIC2, SERGEF, PRSS57, NUDT17, MND1, FNIP1, ADAMTS6, ASAP1, PPP1R7, CISD2, ALG8, ZNF235, CTNNBL1, RING1, VPS51, KDELR2, CANT1,
BTG3, SNRNP70, KLHL27, SNAP47, PIK3IP1, FBXL4, SRD5A1, ZNF208, CARNS1, KIF3C, H4C12, AFG3L1P, CAMLG, EGFL7, NOAZFP, PIERCE2, NDC80, LOC728392, CRELD2, CTSC, SLC61A1, ANKRD35, UBQLN2, ARMCX1, DNAH6,
CAPN5, ARMCX3, SLC30A5, ALDH9A1, ANTKMT, RILPL2, SAMM50, S100A13, SETDB2, TTC36, PRKN, SIRT2, PAXBP1, RNF24, ABI1, PRRG4, ASB15, SFPQ, HSH2D, UNC13B, SRPK2, BCKDK, MRPL54, COLGALT1, PTPN11,
IRF7, TMEM68, DIABLO, LATS2, ACADM, LTV1, EFCAB12, AACS, LRPPRC, TTC23, FMC1, TTC29, TRIB3, ABCD3, ST7L, TBPL1, KCNU1, AP4E1, SMIM19, MAP7, HNRNPL, DNAJC24, NUDT15, ARMC7, UFM1,
PPFIA1, DNASE1, SNRPD1, JPT1, ZNF248, PCDHGC4, AHCY, PELI1, CCDC181, PTBP2, ATF6, FBF1, KLRG1, THEMIS2, CFAP36, EXOG, SPATA18, METTL17, RAB28, NME2, CCDC9, PSORS1C2, TRAPPC11, SSB, CHD8,
ACACA, BBS10, PQBP1, PATZ1, DNM3, EPG5, PARL, ART1, IGLL1, COX7A2L, EXOSC2, RIOK2, STYX, CHPF2, RLF, ADCY4, RNASET2, SERPIND1, PINK1, POLM, TMCO6, SRP9, RABL3, PLK5, COX16,
ANKRD28, FAM91A1, NIPSNAP3B, HPS6, STT3A, POLR2K, IL11RA, SOS1, TMSB10, VCPKMT, TMEM125, GSDMD, ZNF202, PLOD1, KIF14, HLA-DOA, PABPN1L, PUS7L, MIB2, DEDD2, LHB, CATSPER2, CAPG, RANBP6, CROCC,
TRIM69, COMMD3, PHKG2, RELA, KCTD9, THNSL1, ARHGAP27, TSEN54, METAP1, TTLL13, MAPKAPK5, PEX5, TUBGCP2, SMIM11, BORCS7, XKR5, UNC45B, CLASP2, ATG16L1, MIR106B, KATNAL2, TSPYL1, FAM229B, ABCB6, NTMT1,
MIR671, KPNA2, C7orf25, FLVCR1, EED, A3GALT2, TJAP1, TMEM192, DZIP3, ARMC12, CCT4, FERMT3, TRNT1, RAMP2, NTAN1, SNORA61, MPZL3, ADRA2B, H2BC7, MRI1, RWDD3, PYCR1, H4C3, NMD3, PNPLA1,
MAPRE1, TRIOBP, ZXDC, CTNNBIP1, ASTL, SCAPER, UBTF, MRC2, UCP2, ZNF263, UBXN2A, FARP2, CRB3, TRA2A, MTHFS, SMURF2, ZXDB, IVD, SNORA75, MIRLET7G, GPN1, ADSL, CCT5, PTGIR, SELENBP1,
RBM22, FCF1, CRNKL1, C1R, NAT8, HDDC3, COL1A1, BRD7, NF1, L2HGDH, ACTL6B, ZNF595, MINDY2, SEZ6L2, PCLAF, NARS2, FLT3LG, ZNF76, CIAO2A, CHKA, FBXO15, HBG2, MPZL2, TTBK2, NCKIPSD,
AUH, FAAH, EMC4, MPHOSPH6, NIPAL1, PLAC8, ACVR2A, DDX46, WDR27, BLOC1S5, EIF2B2, RCBTB2, SWAP70, TIFA, NPLOC4, SAA3P, H1-2, LRRC27, ENO4, ICE2, DDRGK1, DDR1, LEMD3, DNAJC16, PHF2,
NSF, MRPL44, DUSP2, LZTFL1, ODF2L, FAM89B, SMPD4, FAM53B, NLGN3, IST1, MRPL50, HSPBAP1, SPOPL, B3GALT4, CENPT, CEP19, HRH3, RGS19, YAF2, DAPK3, ERP44, MARK3, RBMS2, PRPF39, BBLN,
PIK3C2A, ALG2, ZDHHC2, BLTP1, DNAAF10, PHKB, KRT8, FUZ, FAM120B, SARNP, AIFM2, TRMT10A, FOXP2, TCEAL8, SLFN14, RBX1, POT1, MISO1, CCDC150, PRTN3, NKAPD1, ANGPTL7, FBXL14, ABCB7, USP25,
ACTR5, AP1M1, USP11, IFT38, CHD1L, LETMD1, UNC119, NEK7, ICA1L, MIEF1, OSTM1, KHSRP, SCARNA17, AHCYL2, AAR2, GCH1, SMIM14, KLHL18, NAGA, REEP2, OR6K2, HEBP1, RPF1, ZNF367, PLTP,
MGARP, ARHGEF40, ZNF274, UFSP1, MSN, PSRC1, GSTP1, VPS39, SRSF6, AOX1, UQCRFS1, JPT2, TMEM214, DDX27, DYRK2, PITPNB, AHI1, NSMCE2, MED27, RALGPS2, BCAT2, CCDC91, STX7, SERTAD2, MARCHF3,
AMPH, SF3B3, ZNF213, LAMTOR3, TRIM24, CUL4B, MED19, SNHG8, LRRC28, ZNF627, SMIM3, CPA3, CLN6, PDLIM5, BFAR, CELA1, GARIN1A, MIR615, NFRKB, TMC4, PIGZ, TMEM230, MAX, HEY2, ATG4D,
FIMP1, DHX37, ZNF43, PRPS2, ZNF174, WASHC4, ZC4H2, MX2, HMGCR, SESN2, MYO1C, PDE2A, TEX261, NME6, KMT5C, MINK1, CTNNA1, GTPBP8, CYP51A1, OTUD4, ADO, DCAF8, B3GNT7, CEP162, ARAF,
MRPL3, INVS, SAMD4B, SERPINI1, MOCOS, PEX11A, PPP1R15B, SNORA24, KIAA1328, E2F5, RAB33B, NAGPA, CRCP, NSL1, NEU2, H3C8, SERBP1, RENBP, ENKUR, SOX6, PILRB, TOR1B, SH2D4B, FRMPD1, AFG3L2,
TSPAN17, TMEM109, GDPD1, HMGCL, EXOSC10, ATF6B, AVL9, CSNK1A1, CDC50A, HNRNPLL, MAEA, PTCH1, FOXJ2, SPATA21, ZFPL1, TXNRD1, NAIP, CREBBP, CABP1, ASAP3, MVB12B, UPK3B, TENT5B, ZSCAN29, ACTC1,
PNRC2, FBXO33, MICU2, MAVS, REC114, ERCC1, TBC1D2B, KCNMB1, THSD7A, CPNE1, MT3, ITGA8, DENND6B, JRK, TMEM120B, MIMS2, C1orf54, HEATR3, GORAB, DAGLB, RAE1, CHRNB1, WDPCP, IFT70B, SPAG1,
ZC3H6, TRIM66, ARMCX2, TMEM198B, H2BC9, SLX4, PJA1, HERPUD1, CCDC157, RHEBL1, ZNF669, CCZ1, MICOS10, SLC71A1, FNDC3A, KRT10, PLEKHG3, ILF2, TMEM71, TCF7L2, ATRX, SLC24A1, CLN8, LRRC10, CLSPN,
C16orf54, APOL2, SMARCC2, GRAP, PDIA4, PCBD2, GIT2, TTLL4, SLC38A10, NFAT5, STXBP1, GPR82, AHDC1, VWA3A, EPB42, ALG13, CNIH1, SRP54, TEKTIP1, HYLS1, POLR2E, RNF183, CELF1, CCAR2, C6orf47,
CHIC2, UBA6, CCNDBP1, VPS4B, ZNF383, STK35, FGR, PPP4R2, NXPH4, SMG1, TMEM121B, RTN4RL2, ANKRD2, EFHC1, MSANTD4, CD276, BBS1, PSENEN, MYADML2, SPATA2, CKAP2L, NRF1, GOLGA1, PAK1IP1, NEIL3,
PIAS2, RABEP2, RNF168, MYORG, NDUFAF4, RDX, SNORD53, TMEM86A, FETUB, SNX10, ACTR10, FCGR2B, KAT6A, MEIG1, ABI2, SKIDA1, SYPL1, RSF1, TGFBR1, DEPDC7, PDIK1L, ATP5ME, C9orf72, SEC23B, ZFAND1,
LSM3, ANKRD46, GTPBP6, PSMB2, DPY19L1, GPATCH4, NFX1, PPIF, ZNF676, HCFC1R1, SPTAN1, ZC3H12D, AP1S1, ZSWIM3, LPAR2, ALDH7A1, C5orf34, POLR3F, ZNF433, HEXD, SLC6A20, KDM5A, ACOT11, FBXO7, ALOX5AP,
SEC24B, TUBA1A, CLHC1, ESRP1, ZFAT, SNU13, NCK1, NEURL1B, PSMC2, PAIP1, MFGE8, ZNF565, MRPS24, KDM4A, MRFAP1, COL7A1, HORMAD2, SLC5A6, PICK1, SEPSECS, FXR1, TGIF2, TCAIM, EPN2, ZNF451,
MPP3, RAD54L2, SRMS, DCAKD, COA6, RNF6, POLR2I, USP42, MIR25, TMEM53, USP6NL, MICALL1, AQP9, PPP1R2, UBE2G1, GPR15, NUDT2, ENTPD7, NUDT5, USP31, LOC81691, ADAM5, PRRC2C, CMBL, SFXN1,
ASB4, TMED1, SORCS2, EIF4E2, CFAP184, FAHD1, CECR2, THRB, PAFAH1B3, TMPO, NDUFB11, MEX3B, KCTD5, MIR99B, NME7, PET117, NUP93, FAM168A, KCNQ4, AEN, GMPS, WASHC5, DNAJB2, CDKN2D, RTKN
